Organism: Danio rerio
Source: FishEnrichr library GO Cellular Component 2018
Set type: genes annotated to a Gene Ontology cellular component

Genes (11):
- cbl (Cbl proto-oncogene)
- cblb (Cbl proto-oncogene B, E3 ubiquitin protein ligase)
- cblc (Cbl proto-oncogene C)
- gpm6ba (glycoprotein M6Ba)
- gpm6bb (glycoprotein M6Bb)
- pag1 (phosphoprotein membrane anchor with glycosphingolipid microdomains 1)
- pi4k2a (phosphatidylinositol 4-kinase type 2 alpha)
- psen2 (presenilin 2)
- si:ch211-215c18
- si:dkeyp-69c1
- thy1 (Thy-1 cell surface antigen)

Gene set: membrane raft (GO:0045121)
